Organism: Homo sapiens
Source: miEAA, NPInter mature

microRNAs (3):
hsa-miR-29b-1-5p, hsa-miR-29a-5p, hsa-miR-516b-5p

microRNA set: circRNA 100290
